Organism: Mus musculus
Source: miEAA, GO Annotations indirect mature

microRNAs (1):
mmu-miR-297a-5p

microRNA set: LUBAC complex (GO:0071797)
